Organism: Homo sapiens
Source: Harmonizome dataset DISEASES Text-mining Gene-Disease Association Evidence Scores
Set type: disease
Association: gene-disease associations from automated text-mining of biomedical literature
Measurement: association by text-mining

Genes (165):
MAG, PMP22, MPZ, CST7, NFASC, GJB1, SH2D2A, PSD2, IFNB1, GLDN, EGR2, CD1E, CFAP126, HMGA2, CNTN2, PSD4, PSD3, CD79A, MTMR2, IGLJ3, PSD, CNTNAP1, TTR, CLDN5, CD86,
AIF1, TNFRSF1B, CD4, CD1B, INPP5J, NIN, CD276, GALC, SIGLEC7, ALB, FCGR2B, B3GAT1, CSGALNACT1, NGF, NRCAM, HLA-DQB3, IL2RA, P2RY1, ARSA, KCNH6, TNF, MFAP2, PDLIM5, IFNA1, CXCL10,
DPYSL5, HLA-DQB1, IFT122, CNTN1, CXCL9, DENND2B, PORCN, HLA-DRB4, PMP2, SCGB3A1, CBS, NDRG1, GLG1, HLA-DPB1, NUMBL, SULT2B1, CLEC11A, HLA-C, SQLE, BANK1, CLEC10A, DLAT, FOXP3, CD68, KAT8,
CTSA, MBP, CDSN, ICAM1, NCF1C, GALE, MLLT3, LGALS7, HLA-DRB1, IAPP, MANBA, ALLC, CNTF, NCF1, AVP, HCRT, VEGFA, CCR2, APOA4, CCR1, MMP9, TNFRSF1A, CTLA4, CD1D, MSR1,
SZRD1, UBIAD1, BLK, ELP1, LAMA2, MAD2L2, FYB1, EEA1, FCGRT, THEM4, CTSH, MRPL49, CCL2, CCL27, MUSK, ASPN, TNFRSF13C, HP, C5, HPR, SKAP2, PTGDS, AMPD1, IFNA2, NHLRC1,
TARDBP, CD55, SELL, S100B, TGFB1, SNCB, PRIMA1, OCLN, APOD, NELFCD, SPTB, SUMF2, GRIN2A, EPHA2, NTF3, GPC3, C5AR1, IL17A, KLRB1, MRC1, CPN1, GYPC, NEFH, PNMA2, CCR5,
HLA-DRB5, CLDN1, CLDN7, RRM1, POMC, TBX21, FCGR2A, CLU, CD83, C4A, ABO, CD46, FASLG, TJP1, HPRT1

Set: demyelinating polyneuropathy
